Organism: Homo sapiens
Source: Enrichr library Orphanet Augmented 2021
Set type: genes associated with a disease
Resource: http://www.orphadata.org/

Genes (106):
- ADCY5 (adenylate cyclase 5)
- ADGRL2 (adhesion G protein-coupled receptor L2)
- ADGRL4 (adhesion G protein-coupled receptor L4)
- ANGPTL2 (angiopoietin like 2)
- ANK2 (ankyrin 2)
- ANTXR1 (ANTXR cell adhesion molecule 1)
- ATP1A2 (ATPase Na+/K+ transporting subunit alpha 2)
- BACE1 (beta-secretase 1)
- BGN (biglycan)
- BMPR2 (bone morphogenetic protein receptor type 2)
- C1orf198 (chromosome 1 open reading frame 198)
- C1QTNF5 (C1q and TNF related 5)
- CDH11 (cadherin 11)
- COL16A1 (collagen type XVI alpha 1 chain)
- COL1A2 (collagen type I alpha 2 chain)
- COL3A1 (collagen type III alpha 1 chain)
- COL4A1 (collagen type IV alpha 1 chain)
- COL4A2 (collagen type IV alpha 2 chain)
- COL5A2 (collagen type V alpha 2 chain)
- COL6A1 (collagen type VI alpha 1 chain)
- CPE (carboxypeptidase E)
- CRYAB (crystallin alpha B)
- DDR2 (discoidin domain receptor tyrosine kinase 2)
- DENND2B (DENN domain containing 2B)
- DIXDC1 (DIX domain containing 1)
- DKK3 (dickkopf Wnt signaling pathway inhibitor 3)
- DOK5 (docking protein 5)
- DPYSL3 (dihydropyrimidinase like 3)
- DST (dystonin)
- EDNRA (endothelin receptor type A)
- EFS (embryonal Fyn-associated substrate)
- EXOC6B (exocyst complex component 6B)
- FAM13C (family with sequence similarity 13 member C)
- FAT4 (FAT atypical cadherin 4)
- FBXL7 (F-box and leucine rich repeat protein 7)
- FERMT2 (FERM domain containing kindlin 2)
- FGF1 (fibroblast growth factor 1)
- FIBIN (fin bud initiation factor homolog)
- FRZB (frizzled related protein)
- FSTL1 (follistatin like 1)
- GJA1 (gap junction protein alpha 1)
- GPRC5B (G protein-coupled receptor class C group 5 member B)
- GUCY1A2 (guanylate cyclase 1 soluble subunit alpha 2)
- HTRA1 (HtrA serine peptidase 1)
- IGFBP5 (insulin like growth factor binding protein 5)
- ISLR (immunoglobulin superfamily containing leucine rich repeat)
- ITSN1 (intersectin 1)
- JAM2 (junctional adhesion molecule 2)
- KALRN (kalirin RhoGEF kinase)
- KIF1B (kinesin family member 1B)
- LAMA2 (laminin subunit alpha 2)
- LDB2 (LIM domain binding 2)
- LHFPL6 (LHFPL tetraspan subfamily member 6)
- LIFR (LIF receptor subunit alpha)
- LMOD1 (leiomodin 1)
- MAP1B (microtubule associated protein 1B)
- MAP6 (microtubule associated protein 6)
- MPDZ (multiple PDZ domain crumbs cell polarity complex component)
- MXRA5 (matrix remodeling associated 5)
- MYORG (myogenesis regulating glycosidase)
- NAV2 (neuron navigator 2)
- NCKAP1 (NCK associated protein 1)
- NES (nestin)
- NTM (neurotrimin)
- NUAK1 (NUAK family kinase 1)
- PALLD (palladin, cytoskeletal associated protein)
- PAM (peptidylglycine alpha-amidating monooxygenase)
- PAMR1 (peptidase domain containing associated with muscle regeneration 1)
- PARD3B (par-3 family cell polarity regulator beta)
- PCDH18 (protocadherin 18)
- PCDHB15 (protocadherin beta 15)
- PCDHB4 (protocadherin beta 4)
- PCDHGB7 (protocadherin gamma subfamily B, 7)
- PDGFB (platelet derived growth factor subunit B)
- PDGFRA (platelet derived growth factor receptor alpha)
- PDGFRB (platelet derived growth factor receptor beta)
- PDZRN3 (PDZ domain containing ring finger 3)
- PHLDB1 (pleckstrin homology like domain family B member 1)
- PLPP3 (phospholipid phosphatase 3)
- PLPPR4 (phospholipid phosphatase related 4)
- POSTN (periostin)
- PPP1R3C (protein phosphatase 1 regulatory subunit 3C)
- PRICKLE2 (prickle planar cell polarity protein 2)
- PTN (pleiotrophin)
- PTPN21 (protein tyrosine phosphatase non-receptor type 21)
- RASL12 (RAS like family 12)
- RBFOX2 (RNA binding fox-1 homolog 2)
- RCAN2 (regulator of calcineurin 2)
- RGS5 (regulator of G protein signaling 5)
- SCARA3 (scavenger receptor class A member 3)
- SEMA5A (semaphorin 5A)
- SEMA6D (semaphorin 6D)
- SLC20A2 (solute carrier family 20 member 2)
- SORBS1 (sorbin and SH3 domain containing 1)
- SPARCL1 (SPARC like 1)
- SULF1 (sulfatase 1)
- TCEAL7 (transcription elongation factor A like 7)
- THY1 (Thy-1 cell surface antigen)
- TJP1 (tight junction protein 1)
- TLN2 (talin 2)
- TMEM47 (transmembrane protein 47)
- TPM1 (tropomyosin 1)
- TRIL (TLR4 interactor with leucine rich repeats)
- TSPAN11 (tetraspanin 11)
- XPR1 (xenotropic and polytropic retrovirus receptor 1)
- ZNF423 (zinc finger protein 423)

Set: Bilateral striopallidodentate calcinosis ORPHA:1980
